# cellular response to chemokine

Organism: Xenopus tropicalis
Source: Gene Ontology annotations
Aspect: biological process
Evidence codes: ISS sequence or structural similarity

Any process that results in a change in state or activity of a cell (in terms of movement, secretion, enzyme production, gene expression, etc.) as a result of a chemokine stimulus.

Genes annotated directly (1):
- foxc1 (forkhead box C1): acts upstream of or within, ISS

Further genes annotated to more specific terms (5):
- mpl (MPL proto-oncogene, thrombopoietin receptor)
- cxcl12 (C-X-C motif chemokine ligand 12)
- wbp1l (WW domain binding protein 1 like)
- gpr35 (G protein-coupled receptor 35)
- sh2b3 (SH2B adaptor protein 3)

Identifier: GO:1990869
Parent terms: is a cellular response to cytokine stimulus; is a response to chemokine
Child terms with annotated genes: chemokine-mediated signaling pathway (6)
